# SuperiorCervicalGanglion

Organism: Homo sapiens
Source: Enrichr library Human Gene Atlas
Set type: genes expressed above or below average in a tissue or tissue sample
Resource: http://biogps.org/downloads/

Genes (602):
ABCA10, ABCA12, ABHD18, ABI2, ACSBG1, ACTA2, ACVR1B, ADAM22, ADAMTS6, ADCK2, ADRA1A, AGTR2, AIF1, ALOXE3, ANGEL2, ANGPT1, ANKRD26, ANKRD31, ANKS4B, ANP32A-IT1, AP5S1, APBB2, APOL6, ARHGEF15, ARHGEF28,
ARIH2, ARL13A, ARL2BP, ARSJ, ASAP1, ASB15, ASB8, ASF1A, ATF7IP, ATP11A, ATP2B3, ATP5MF, ATP6V1D, ATP8B4, ATXN2L, ATXN3, ATXN3L, B4GALT1, BFSP2-AS1, BLTP3B, BMP6, BMP8B, BRAF, BRIP1, BTN2A2,
BTNL2, BUB1, C1GALT1C1, C9ORF38, CA5B, CAPN6, CAPN7, CAPNS2, CARD14, CBLIF, CCDC102B, CCDC33, CCDC9, CCDC93, CCL16, CCN6, CCT8, CCZ1, CD109, CD209, CD22, CD226, CD36, CD58, CDC25C,
CDH8, CDH9, CDK15, CDKL3, CENPQ, CEP290, CEP350, CEP57L1P1, CEP97, CER1, CERNA1, CFAP70, CHI3L1, CHML, CHMP1B, CLCC1, CLEC4E, CLHC1, CLN8, CMAHP, CNTN6, CNTNAP3B, CNTRL, COBLL1, COL10A1,
CORIN, COX16, CPLANE1, CREBZF, CSMD3, CSN2, CSNK1G1, CTLA4, CYP2B7P, DARS2, DAXX, DBT, DCLK2, DCT, DENND2A, DGCR11, DGKE, DGKI, DHX29, DIAPH2, DISC1, DLC1, DMAC1, DMC1, DMD,
DMXL2, DNAH7, DNAJC16, DNPEP, DOCK5, DPH5, DQX1, DUS4L, DUX4L8, DYDC2, DZANK1, ECM2, EDA, EDA2R, EFCAB6, EIF2S1, EIF3M, ELK1, ELK3, ELOVL6, EMILIN2, ERAP1, ERC2-IT1, ERICH3, ESPN,
F2RL2, FAM13C, FAM184A, FAM186A, FAM204A, FANCM, FASTKD4, FBLN1, FBXW11, FBXW4P1, FCAR, FCF1, FETUB, FGF23, FGF5, FHAD1, FLJ11292, FLT1, FMO4, FRK, FRY, FUS, FZD10, GAD2, GATC,
GEN1, GJA9, GLI2, GLP1R, GLRA3, GLYATL2, GNA14, GNG4, GON4L, GORAB, GOSR1, GOSR2, GP6, GPR22, GPR3, GPR50, GREB1L, GRHL1, GRIK2, GSN-AS1, GSPT1, GSTM5, GTPBP10, GUF1, H2BC14,
H3C6, HCG2P7, HCS, HDGFL3, HEATR1, HEMK1, HEPH, HIF3A, HLA-DOA, HMGCLL1, HMGN5, HRH1, HTR3B, HTR4, HUS1, HYAL4, IFIH1, IFNA6, IFNA7, IGFBP7, IL12B, IL1RAPL2, IL21, IL22RA2, IL2RA,
IL33R, IL36A, IL36RN, INVS, IQCK, ISG20L2, ITGB3, ITSN1, JPT2, KALRN, KCNB2, KCNJ13, KCNJ3, KCNJ5, KCNMA1, KDELR3, KDM4C, KIAA1217, KIDINS220, KIF1A, KIF24, KIF27, KLHL28, KLHL9, KLK13,
KMT2A, KNL1, KRABD5, KRAS, KRTAP1-1, KRTAP4-2, KRTAP4-7, KRTAP5-9, L2HGDH, L3MBTL1, LACC1, LAMA3, LAMB4, LAT2, LHCGR, LINC00216, LINC00597, LIPJ, LMAN1, LOC100128640, LOC100131510, LOC100272228, LOC100287076, LOC100288765, LOC100288944,
LOC100293532, LOC100293553, LOC1720, LOC203510, LOC203547, LOC257152, LOC286434, LOC392485, LOC392555, LOC440786, LOC643808, LOC647070, LOC647288, LOC92973, LRP5L, LRP6, LRRC37BP1, LRRC41, LUZP2, MADCAM1, MAGEB4, MAP1LC3C, MAP3K2, MAP7D3, MATN1,
MBD2, MBD5, MBOAT7, MCM3AP-AS1, MDM2, ME1, MEAK7, MED14, METTL5, MFAP3, MGC13053, MIA2, MID2, MMP16, MOCS3, MON2, MRPL41, MRPL44, MRPS18C, MTAP, MTMR7, MYCBP, MYCL, MYF5, MYO1B,
MYT1L, NAA11, NAAA, NAG18, NAPG, NAV3, NEBL, NEK1, NEK3, NF1, NF2, NFIA, NFKB2, NIPSNAP3B, NMT2, NOL10, NOS1, NOX1, NPAT, NPIPB3, NPR2, NPY2R, NR2C1, NRG2, NTRK3,
NUP160, NUP188, OCLM, OGA, OMD, OPRM1, OR10K1, OR1A1, OR1D2, OR1N2, OR2B6, OR2W1, OR4A5, OR51A7, OR7A5, OR7E19P, OR8G2P, OSBPL10, OTOR, OXGR1, PAN3, PARG, PART1, PARVB, PAX3,
PAX4, PAXBP1, PBRM1, PCDH10, PCDH7, PCDHGA8, PCDHGB6, PCGF3, PDCD6, PDE10A, PDE4B, PDE4DIP, PDLIM5, PDS5A, PEX12, PGLYRP4, PHENYLALANYL-TRNA, PHF2, PHF8, PIK3C3, PLCL2, PLEKHA2, PLEKHG3, PLIN2, PLK4,
PLXNB2, PNLIPRP2, PPP4R3C, PRDM1, PRDM13, PRELID3A, PRG4, PRKCA, PRKG2, PRLH, PRO0767, PRSS12, PTEN, PTPN11, PTPN12, PUS7L, PYHIN1, QKI, R3HCC1L, RAB14, RAB2B, RAB33B, RAB9BP1, RABIF, RAD51B,
RADX, RALGAPA1, RALGPS2, RARB, RBBP4, RBM19, RBM34, RBMS3, RC3H2, RET, RFPL3, RFX3, RGS1, RGSL1, RHEB, RIMS2, RINT1, RIPPLY3, RLN2, RND2, RNF39, RNF6, RO60, RPGRIP1L, RPS2P45,
RPS6KA5, RRP8, RSU1, RUNX1, RUNX1T1, SAMD4A, SANBR, SCAND2P, SCARF1, SCD5, SCUBE3, SEC63, SERPINB13, SERPINB4, SGK2, SIGLEC15, SIGLEC5, SIM1, SIRPB1, SIRT3, SIRT4, SLC11A2, SLC15A1, SLC16A10, SLC17A4,
SLC36A3, SLC4A4, SLC4A7, SLC5A3, SLC6A2, SLCO6A1, SLF2, SLIT3, SMCHD1, SMYD2, SNAPC3, SNHG14, SNTB1, SNTG1, SNW1, SNX13, SNX19, SORBS2, SPART, SPAST, SPN, SPRY4, SPTLC2, SRD5A3, SRP72,
SRPK2, SRPX2, SRR, SRSF1, ST6GAL1, ST7, SULT1C3, SUN1, SUPT20H, SYT13, SYT14, SYTL5, TACR1, TANC2, TASP1, TBC1D30, TBX5, TCAF1, TCF20, TEK, TEX41, TFDP3, TGM2, THPO, THRA,
TLK1, TLL1, TLL2, TMC7, TMEM117, TMEM209, TMEM97, TMF1, TMSB15B, TNFSF15, TNIP3, TP53INP1, TP53INP2, TRD, TRIM23, TRIM44, TRMT44, TRPA1, TRPC5, TRPV4, TSFM, TSPAN12, TSPAN18, TSPAN2, TSPAN31,
TTC6, TUBD1, TXNRD2, UBA6, UBE2B, UBE2D1, UBE3D, USH1C, USP24, USP27X, USP34, UTY, VGLL3, VPS13B, VPS13C, WDR5B, WNT2, ZBTB10, ZBTB3, ZBTB33, ZFP2, ZFP37, ZFR, ZFX, ZFYVE26,
ZIM3, ZMYM1, ZMYM5, ZMYND8, ZNF174, ZNF197, ZNF214, ZNF235, ZNF236, ZNF253, ZNF280C, ZNF286A, ZNF304, ZNF385D, ZNF43, ZNF440, ZNF460, ZNF492, ZNF528, ZNF552, ZNF589, ZNF614, ZNF639, ZNF813, ZPR1P1,
ZSCAN31, ZW10
